# GO0008284 positive regulation of cell proliferation

Organism: Rattus norvegicus
Source: miEAA, miRWalk GO mature

microRNAs (26):
- rno-let-7a-5p
- rno-miR-1-3p
- rno-miR-124-3p
- rno-miR-132-3p
- rno-miR-133a-3p
- rno-miR-133b-3p
- rno-miR-145-5p
- rno-miR-15a-5p
- rno-miR-16-5p
- rno-miR-18a-5p
- rno-miR-206-3p
- rno-miR-21-5p
- rno-miR-214-3p
- rno-miR-221-3p
- rno-miR-222-3p
- rno-miR-27a-3p
- rno-miR-290
- rno-miR-29b-3p
- rno-miR-30c-5p
- rno-miR-31a-5p
- rno-miR-320-3p
- rno-miR-322-5p
- rno-miR-34a-5p
- rno-miR-494-3p
- rno-miR-98-5p
- rno-miR-9a-5p
